# structural constituent of bone

Organism: Bos taurus
Source: Gene Ontology annotations
Aspect: molecular function
Evidence codes: IBA biological aspect of ancestor; ISS sequence or structural similarity

The action of a molecule that contributes to the structural integrity of bone.

Genes annotated directly (1):
- BGLAP (bone gamma-carboxyglutamate protein): enables, ISS; IBA

Identifier: GO:0008147
Parent terms: is a structural molecule activity
